# PMC9528698-NIHMS1835045-supplement-Supp Table 27 7.xlsx-TTN control-Gene TTN

Organism: Homo sapiens
Source: Enrichr library Rummagene kinases
Set type: gene sets mined from supplementary tables of open-access papers
Resource: https://rummagene.com/

Genes (553):
BBOF1, TMEM38B, KLF7, ZHX3, FBN1, MRC1, P2RY14, FOXN2, MEF2D, STXBP1, RFTN2, ELN, PILRB, AMY1C, WEE1, DYNLT5, LDLRAD4, CEP120, OGFRL1, MAN1A1, ZNF189, PLXDC2, SLC25A45, CARMIL1, ZFP2,
TMEM50B, PHF10, SLC19A2, CSNK1E, TOR1AIP1, DLD, MAP2, MXD4, RBM14, MVB12B, SETD7, MYL2, AFF2, NIPA1, ACOX2, VOPP1, SCN3A, MTARC1, DNA2, ATP10D, PTGR1, CREBRF, CDK19, GRID2IP, UBN2,
MTARC2, PINK1, CSAD, NCOA7, PRTG, TMTC1, RBBP6, SVEP1, ANKRD16, PHF21B, BBS2, NEXMIF, SAMHD1, FILIP1, MDFIC, FHIP2A, RAPGEF2, OR7C2, PPP2R2D, DOCK9, RECQL5, PTPN14, ECHDC2, SEMA6D, AMY1B,
AMY2B, TMEM51, RAPGEF5, ADARB2, SMPDL3A, PTGDR2, TCP11L2, NFIA, MAN2A1, LRFN5, SPATA18, PWWP3B, SNTB1, MOB3B, FKBP5, ELMO1, SESN3, PAPSS2, SYNM, CTDSPL, ADGRF5, ZDHHC11B, TENT4B, PARD3B, BOD1L1,
ICA1L, PIP4K2A, FOXN3, FOXO3, IL1RAPL1, JMY, VCL, NCOA2, PLOD1, FAM20C, SGMS1, NRBP2, BLVRA, KCNMB4, PRIMPOL, TSC22D3, ZDHHC11, NOS1AP, RADIL, TFCP2L1, CYP7B1, ZNF670, EFNB2, ERC1, TXNRD3,
NOPCHAP1, NNMT, TMEM74B, CRYBG3, SERTAD2, KIF13A, LRP3, UBL3, FBXO34, STK17B, SPATA6, RCBTB1, SNX31, SLC6A1, DOCK5, ARHGEF7, SLC9A9, MSRB2, PIK3CA, GATAD1, HAPLN2, ITGA4, ARID5B, LRRK1, FBXO32,
AK3, GRB10, ERP27, NDRG1, IRAK3, BRD1, PIWIL4, MAEA, RAB4A, DZIP1, TMCC3, GAB1, FBF1, PLXNA2, DZIP1L, RANBP17, HCLS1, JDP2, KIAA1614, BMP2, CCDC122, LRRC17, CRYL1, NPPA, RBM14-RBM4,
ATAD2, BCKDHB, AFF3, DIP2C, ARHGAP33, RFC3, SHOC1, MAP3K5, PRPS1, NHS, PNPLA7, MAP3K3, KREMEN1, ASPH, IQGAP2, PELI2, RASAL2, BICC1, TUB, LGR4, MBOAT1, FOXO1, SLC23A2, GHR, SP4,
NAALADL2, TUBA1C, FAM186A, SOX13, LATS2, SAP25, DGKE, TOX2, ZNF483, ATG10, SRGAP1, NRK, LRIG3, ITIH5, DDX60, IP6K2, BACH2, LONRF1, SRSF12, BCL7A, LAMB1, ANKS1A, SLC9B1, IQSEC1, TMX4,
PARP4, CCDC171, MED13L, FAT3, ADAM33, JAK1, PER1, ZBTB10, DNAAF10, PTPRG, SLC25A29, IFT54, CLMN, KLHL29, SLC66A3, REPS2, YPEL1, NUMBL, RAB8B, NEXN, PPP1CB, N4BP2, BAIAP2L2, FHL5, LENG8,
NFIX, FGF14, MYH11, IBA57, PLD5, GNAL, CPM, ULK2, PACSIN2, SKP2, PBX3, NDUFAF5, HBD, SLC4A7, CNNM2, MAML3, TRANK1, KLHL24, ACSF2, YPEL3, MERTK, PLGRKT, FUT8, SPDYA, CCDC149,
KCTD3, FBXL3, RCAN2, CCND3, PCGF5, STAT4, KCNQ3, GEMIN8, SLC38A11, OR7C1, CYP27A1, NFASC, MBOAT2, FMN1, NAA16, CELF2, OGT, CRTC3, ZFAND5, KYAT1, HERC3, UPP2, KLF12, ELOVL5, MTURN,
PPM1B, MAP2K6, IPO11, SCN7A, PTPN13, FAIM, BCL6, PGR, WASF3, SLC25A33, NDUFAF6, MYCBP2, NBN, SMIM13, SLC44A1, FIGN, RRAS2, RNF217, HECA, KDM3A, ALDH1L2, MDM2, PPM1K, PHF3, ATP10A,
APP, PTPN12, CTNNAL1, GLS, TPTEP2-CSNK1E, RFTN1, GSAP, RAB40AL, ABCA8, TCF15, CALHM5, CPED1, KCNAB1, MMUT, SLC25A27, SAP30L, PPIL6, SLC1A3, PYROXD2, RAD21, ALDH6A1, RGS11, EPHA4, PID1, ANO4,
AMY2A, EVL, TBC1D1, DYRK1B, CFLAR, EIF4E3, TASOR, RNF180, KLF9, RAB40A, NPAS3, ITPKC, CILK1, CTIF, ZDHHC21, ZRANB1, KAT2B, MAP1B, CSRNP3, ACSM3, FAM117B, CNKSR2, RESF1, SLC35D2, CPEB3,
PYGO1, DENND3, LEKR1, ERCC6, TMEM131L, KIF7, ELF1, MYO15B, BICRAL, MB, NCOA3, SLC10A7, ZNF471, CADPS2, PCMTD2, HHAT, ABCA6, ATOSA, CCDC40, WIPI2, ETV5, CLCN5, JAK2, CLIP4, PRMT7,
TPM1, ACADSB, PCDH9, ADGRA3, APBA1, TNS3, RMND5A, UPB1, CHST7, LNX2, BCL2L11, TAPT1, CCDC146, CDYL, GAB3, CHST10, WWC2, CNOT6L, KDM1A, ANKAR, EAF2, KALRN, PPP2CB, OPN4, ATP9A,
NCKIPSD, CERS6, C5, SPTBN1, SPEF2, MAP7D3, ARHGAP10, HBB, ARL15, MAP6, ZNF263, ANKRD6, RAP2A, CAT, FLT1, SOS2, AGFG2, BEND7, SWAP70, ALDH5A1, KIF5C, HBP1, GNB5, KAT6B, EFHD1,
LRP11, CYP4X1, MID2, PIGZ, RNF115, THSD7A, CRYGS, CALCOCO2, N4BP2L1, RAB40B, IGF1R, ARHGAP44, NHSL1, TIPARP, MOK, ZNF704, CDK14, RAPGEF1, ABTB2, ARHGAP21, LEPR, EZH1, AUH, TMEM8B, NIPAL2,
TFDP2, LRRK2, TACR1, ATG2B, KLF15, JADE1, CDS2, GCDH, FMO4, SLC24A3, ABCA9, TOGARAM2, CCDC28A, MYLIP, RGS7BP, COLGALT2, ABAT, EPC2, LAMA2, DHTKD1, CCDC68, SFMBT2, ANTXR2, CDK8, TLK1,
MTM1, CFAP70, DENND1A, LMO4, AFF1, KIZ, AMY1A, SETD3, SSBP3, EGFR, PKNOX2, SLC38A2, CENPC, NPPB, SLC66A2, IDS, WNK3, NTRK3, SCARA3, EVA1C, TUBD1, LIMD1, PIK3IP1, ZBTB16, RPS6KA2,
HEG1, COPZ2, DOK6, DMTF1, PREX2, SIL1, SPSB1, ZMAT1, PDE9A, HSD17B4, PPM1H, OSBPL9, HERPUD2, SLC35D1, KCNB1, EEF1A2, PAM, ARGLU1, ALDH1L1, THOC7, DNAI4, BOC, CRACR2A, ADHFE1, CEP350,
MTSS1, LIFR, ABCA5

Study: PMC9528698
